regulation of stem cell population maintenance
Canis lupus familiaris, Gene Ontology annotations

Any process that modulates the frequency, rate or extent of stem cell population maintenance.

Identifier: GO:2000036
Parent terms: is a regulation of developmental process; is a regulation of multicellular organismal process
Regulates: regulates stem cell population maintenance
Child terms with annotated genes: positive regulation of stem cell population maintenance (6); regulation of somatic stem cell population maintenance (3)
Aspect: biological process
Evidence codes: IBA biological aspect of ancestor; IEA electronic annotation

Genes annotated directly (2):
- CNOT1 (CCR4-NOT transcription complex subunit 1): involved in, IEA
- CNOT3 (CCR4-NOT transcription complex subunit 3): involved in, IBA; IEA

Further genes annotated to more specific terms (7):
MYC, DSG2, SIRT6, TP63, PRDM14, BCLAF3, LBH
